# cellular response to acetylcholine

Organism: Danio rerio
Source: Gene Ontology annotations
Aspect: biological process
Evidence codes: IGI genetic interaction

Any process that results in a change in state or activity of a cell (in terms of movement, secretion, enzyme production, gene expression, etc.) as a result of an acetylcholine stimulus.

Genes annotated directly (2):
- chrne (cholinergic receptor, nicotinic, epsilon): acts upstream of or within, IGI with ZFIN:ZDB-GENO-210810-10 PMID:32284992
- chrng (cholinergic receptor, nicotinic, gamma): acts upstream of or within, IGI with ZFIN:ZDB-GENO-210810-10 PMID:32284992

Further genes annotated to more specific terms (15):
chrm5b, chrm3b, chrm2b, chrnb4, chrm4b, chrm4a, chrm5a, chrna2b, chrm1a, chrm3a, chrnb2, chrna1, rgs8, chrnb5a, chrna4a

Identifier: GO:1905145
Parent terms: is a cellular response to nitrogen compound; is a cellular response to oxygen-containing compound; is a response to acetylcholine
Child terms with annotated genes: acetylcholine receptor signaling pathway (17)
